# RNA polymerase II-specific DNA-binding transcription factor binding

Organism: Xenopus tropicalis
Source: Gene Ontology annotations
Aspect: molecular function
Evidence codes: IBA biological aspect of ancestor; IEA electronic annotation; ISS sequence or structural similarity

Binding to a sequence-specific DNA binding RNA polymerase II transcription factor, any of the factors that interact selectively and non-covalently with a specific DNA sequence in order to modulate transcription.

Genes annotated directly (6):
- zfpm1 (zinc finger protein, FOG family member 1): enables, IEA; IBA
- zfpm2 (zinc finger protein, FOG family member 2): enables, IEA; IBA
- ankrd2 (ankyrin repeat domain 2 (stretch responsive muscle)): enables, IBA
- ankrd1 (ankyrin repeat domain 1 (cardiac muscle)): enables, IBA
- wwp2 (WW domain containing E3 ubiquitin protein ligase 2): enables, IEA; IBA
- foxh1 (forkhead box H1): enables, ISS

Genes annotated directly: enables, IEA (5):
kdm1a, mlx, ppargc1a, sin3a, trib1

Further genes annotated to more specific terms (37):
rarb, nsd2, nr0b2, ncoa2, med1l, bcl10, smarce1, ncoa1, commd6, rara, dnaaf4, cnot1, rarg, ncoa3, rxrb, bcl3, nr0b1, dcaf1, daxx, birc5, faf1, lrif1, nfkbia, ankrd42, med1,
nfkbie, rxrg, nsd1, pagr1, rxra, jup, prkcb, nr4a1, nrip1, ctnnb1, commd7, nr4a3

Identifier: GO:0061629
Synonyms: RNA polymerase II sequence-specific DNA binding transcription factor binding; RNA polymerase II sequence-specific DNA-binding transcription factor binding
Parent terms: is a DNA-binding transcription factor binding
Child terms with annotated genes: nuclear receptor binding (29); NF-kappaB binding (8)
